hormone binding
Drosophila melanogaster, Gene Ontology annotations

Binding to an hormone, a naturally occurring substance secreted by specialized cells that affect the metabolism or behavior of cells possessing functional receptors for the hormone. Hormones may be produced by the same, or different, cell as express the receptor.

Identifier: GO:0042562
Parent terms: is a binding
Child terms with annotated genes: juvenile hormone binding (1); peptide hormone binding (7); ecdysone binding (4)
Aspect: molecular function
Evidence codes: IBA biological aspect of ancestor; IDA direct assay; ISS sequence or structural similarity

Genes annotated directly (6):
- mgl (Megalin): enables, IBA
- CG15537 (uncharacterized protein): enables, ISS
- gce (germ cell-expressed bHLH-PAS): enables, IDA (has input juvenile hormone III; has input methyl farnesoate; has input juvenile hormone III bisepoxide) PMID:30455350
- usp (ultraspiracle): enables, IDA PMID:23211750
- CG4872 (uncharacterized protein): enables, IBA
- Spn28F (Serpin 28F): enables, ISS PMID:15345744

Further genes annotated to more specific terms (9):
DopEcR, InR, Dh44-R2, EcR, CG14877, MSBP, Dh44-R1, AkhR, ImpL2
